LINC00678
Homo sapiens, Enrichr library lncHUB lncRNA Co-Expression

Set type: genes whose expression correlates most with the named gene across public RNA-seq samples
Resource: https://amp.pharm.mssm.edu/lnchub/

Genes (100):
ABHD12B, AEN, ARID3B, C13orf42, C19orf85, CCDC77, CDC25A, CDX4, CECR2, CFAP95, CLDN6, CLEC4D, CRIPTO, DCAF4, DDX47, DEFB123, DNMT3B, DNMT3L, DPPA2, DPPA3, DPPA4, EBI3, FKBP4, FOXH1, FRAT2,
GAPDH, GBX2, GDF3, GPR19, HELLS, HES3, HESX1, HHLA1, HMGA1, HOXB1, IGF2BP1, ITFG2, JARID2, KHDC3L, L1TD1, LIM2, LIN28A, LIN28B, LYZL4, M6PR, MAD2L2, MAGOHB, MFSD2B, MIXL1, MRPL51,
MRS2, MSH6, NANOG, NANOS3, NODAL, NPAS1, NUDT15, ORC1, PHB2, PHC1, PIF1, POU5F1, POU5F1B, PRDM14, RBPMS2, SALL4, SEPHS1, SERPINB9, SLC2A14, SLC2A3, SLC7A3, SPSB2, TEAD4, TERF1, TET1,
TLE7, TNFRSF8, TPI1, TRIM64, TRIM64B, TRIM71, TRIML2, USP44, UTF1, VENTX, VRTN, ZC2HC1B, ZFP42, ZFP57, ZIC3, ZNF296, ZNF492, ZNF578, ZNF589, ZNF600, ZNF625, ZNF723, ZSCAN10, ZSCAN2, ZYG11A
